Organism: Homo sapiens
Source: Enrichr library Rummagene signatures
Set type: gene sets mined from supplementary tables of open-access papers
Resource: https://rummagene.com/

Labelled down (11):
ABCC5, ALDH4A1, COL1A1, FKBP5, GSDMD, HAS3, NOP58, OSTC, UBE2C, UGT3A1, UGT3A2

Gene list: PMC3145766-pone.0022856.s007.xlsx-Down-reg-overrep-bp-BINGO-Unnamed 47
Study: PMC3145766
